Organism: Danio rerio
Source: ZFIN single-gene phenotypes, by affected structure or process
Aspect: zebrafish anatomy

Genes whose perturbation gives this phenotype (2):
- myo1ca (myosin Ic, paralog a): (increased size) WT + MO2-myo1ca ZDB-PUB-130708-12; (increased size) WT + MO1-myo1ca ZDB-PUB-130708-12
- myo1cb (myosin Ic, paralog b): (increased size) WT + MO2-myo1cb ZDB-PUB-130708-12; (increased size) WT + MO1-myo1cb ZDB-PUB-130708-12

Phenotype: renal glomerular capsule
Portion of tissue that encapsulates the glomerulus of the renal corpuscle.
Identifier: ZFA:0005254
Synonyms: Bowman's capsule 
Parent terms: is a portion of tissue; part of renal corpuscle
